# ERBB4 (erb-b2 receptor tyrosine kinase 4)

Organism: Homo sapiens
Source: KEA3, prePPI library
Content: binding partners predicted by PrePPI

Interacting proteins (1014):
ABI1, ABI2, ABI3, ABL1, ABL2, ABTB1, ABTB2, ABTB3, ACAP1, ACAP2, ACR, ACVR1, ACVR1B, ACVR1C, ACVR2A, ACVR2B, ACVRL1, ADAM17, ADCY5, ADIPOQ, ADIPOR2, ADM, ADORA1, ADORA2A, ADRA1A,
ADRB2, AGAP1, AGAP5, AIPL1, AKT1, AKT2, ALB, ALDH2, ALK, ALMS1, ALPK2, ALS2, AMBN, AMH, AMHR2, AMOT, AMPH, ANKAR, ANKEF1, ANKIB1, ANKK1, ANKMY1, ANKMY2, ANKRD11, ANKRD12,
ANKRD13B, ANKRD20A2P, ANKRD24, ANKRD26, ANKRD30A, ANKRD30B, ANKRD31, ANKRD34A, ANKRD34B, ANKRD36B, ANKRD37, ANKRD42, ANKRD46, ANKRD49, ANKRD50, ANKRD54, ANKRD55, ANKRD6, ANKRD65, ANKS1A, ANKS1B, ANKS3, ANKS4B, APBA1, APC,
APLP1, APP, APPL1, APTX, AQP2, AR, ARAF, ARPP19, ARRB2, ARX, ASAP1, ASB10, ASB11, ASB12, ASB14, ASB15, ASB16, ASB18, ASB4, ASB8, ASB9, ASCL1, ASPG, ASZ1, ATM,
ATP7A, ATP7B, ATXN1, AURKA, AURKC, AVP, AXIN1, AXL, B2M, B4GALT1, BAG3, BAIAP2, BAIAP3, BARD1, BARHL2, BARX2, BCAN, BCAR1, BCL2, BCL2L1, BCL3, BCOR, BCORL1, BCR, BLK,
BMP10, BMP2, BMP4, BMP6, BMP7, BMPR1A, BMPR1B, BMPR2, BMX, BRAF, BRCA1, BRCA2, BSG, BSX, BTC, BTG2, BTK, BTRC, BYSL, C1QTNF2, CACNA1A, CACNA1S, CACNB2, CACNB4, CADM1,
CAMK2A, CAMK2B, CAMTA1, CAMTA2, CAPN1, CAPN10, CARTPT, CASP3, CASP8, CAV1, CBL, CBLB, CCK, CCKBR, CCL11, CCL2, CCL5, CCN2, CCNA2, CCNB1, CCND1, CCND2, CCNE1, CCNG1, CD226,
CD274, CD28, CD2AP, CD3E, CD4, CD44, CD6, CD7, CD74, CD79B, CD80, CD83, CD8A, CD8B, CDC42BPA, CDC42BPG, CDC7, CDH1, CDK1, CDK13, CDK2, CDK4, CDK5, CDK5R1, CDK6,
CDKL1, CDKL2, CDKL3, CDKN1A, CDKN2A, CDKN2B, CDKN2C, CDKN2D, CFL1, CFTR, CHEK1, CHRNA1, CHRNB2, CHUK, CLIP3, CLK1, CLK3, CLK4, CLNK, CNR1, CNR2, CNTFR, CNTN2, CNTN4, CNTN6,
COL14A1, CPNE6, CRK, CRKL, CRYAA, CRYAB, CSF1R, CSK, CSNK1D, CSNK1E, CSNK2A1, CSNK2A3, CSPG5, CTLA4, CTNNA2, CTNNB1, CTTNBP2, CUBN, CUL3, CYP7B1, DAB1, DAG1, DAPK1, DBH, DCC,
DCLK1, DCLK2, DDR1, DDR2, DDX42, DEAF1, DGKI, DGKK, DGKZ, DIPK2B, DLG1, DLG2, DLG3, DLG4, DLGAP2, DLL4, DLX1, DLX2, DLX5, DLX6, DMD, DMPK, DNAJA3, DNM3, DOK5,
DRD1, DRD2, DRD3, DRP2, DSCAML1, DUSP1, DVL1, DYRK1A, DYRK1B, EFNA2, EGF, EGFR, EHMT2, EIF2AK3, ELF3, ELF5, EMX1, EMX2, ENAM, EP300, EPAS1, EPB41L5, EPB42, EPHA1, EPHA10,
EPHA2, EPHA3, EPHA4, EPHA5, EPHA6, EPHA7, EPHA8, EPHB1, EPHB2, EPHB3, EPHB4, EPHB6, ERBB2, ERBB3, ERBB4, ERC1, EREG, ERN1, ERN2, ESPN, ESPNL, ESR1, ESR2, F10, F3,
F7, FANK1, FARP2, FCER1A, FEM1A, FEM1B, FER, FES, FGF1, FGF10, FGF19, FGF2, FGF21, FGF7, FGF8, FGF9, FGFR1, FGFR2, FGFR3, FGFR4, FGR, FLT1, FLT4, FN1, FOS,
FOSL1, FOXA1, FOXE3, FOXN1, FOXO3, FOXP2, FRK, FRMPD4, FRS2, FRS3, FUT8, FYN, G6PC1, GAB2, GABPB2, GABRA6, GABRB3, GAPDH, GAS1, GATA2, GATA4, GATA6, GBX2, GDF10, GDF11,
GDF2, GDNF, GHR, GHRHR, GHSR, GIPC1, GIT1, GIT2, GJA10, GJA3, GLI1, GLI2, GLRA1, GLRA2, GLRB, GNAO1, GPANK1, GRAP, GRB10, GRB14, GRB2, GRB7, GRIA4, GRIK3, GRIN1,
GRIN2B, GRIN2D, GRK1, GRK2, GRK4, GRK5, GRN, GSC, GSK3A, GSK3B, GUCY2D, HACE1, HAPLN2, HBEGF, HCK, HCLS1, HCRT, HDAC1, HDAC2, HDAC6, HECTD1, HFE, HIPK1, HIPK2, HIPK3,
HIPK4, HMGB2, HOMER1, HOXA13, HOXA5, HOXB13, HOXD3, HRAS, HRH3, HSP90AA1, HSP90AB1, HTR1B, HTT, IBTK, ICOSLG, IFNG, IFT172, IGDCC3, IGF1, IGF1R, IGKV3-11, IGSF3, IGSF8, IHH, IKBKB,
IL12A, IL12RB1, IL16, IL1B, IL2, IL20RB, IL22RA2, IL31RA, IL6, IL6R, IL6ST, ILDR1, ILK, INHBA, INPP5D, INPPL1, INS, INSR, INSRR, INVS, IPCEF1, IRAK1, IRAK3, IRAK4, IRS1,
IRS2, IRX5, ITCH, ITGA11, ITGA2, ITGA4, ITGA5, ITGA6, ITGA8, ITGB1, ITGB1BP1, ITGB2, ITGB3, ITK, ITLN1, ITSN1, JAG1, JAK1, JAK2, JAK3, JUN, JUNB, KALRN, KAZALD1, KCNIP2,
KDM6B, KDR, KIDINS220, KIF1B, KISS1R, KIT, KITLG, KLHL10, KLK8, KRAS, KRIT1, KSR2, L1CAM, LAMB1, LAMC1, LATS1, LATS2, LCK, LCP2, LEFTY2, LGI1, LHX1, LHX6, LIFR, LILRB1,
LIMK1, LIN7A, LIN7B, LIN7C, LMTK1, LMTK3, LMX1B, LRIG1, LRP1, LRRK1, LRRK2, LTK, LYN, MADCAM1, MAP2K1, MAP2K2, MAP2K4, MAP2K5, MAP2K6, MAP3K1, MAP3K10, MAP3K11, MAP3K12, MAP3K13, MAP3K14,
MAP3K20, MAP3K3, MAP3K4, MAP3K7, MAP3K9, MAP4K1, MAP4K4, MAPK1, MAPK10, MAPK14, MAPK15, MAPK3, MAPK4, MAPK8, MAPK8IP1, MAPK8IP2, MAPK8IP3, MAPK9, MARK2, MARK4, MAST1, MAST3, MAST4, MATK, MC4R,
MCC, MDM2, MED1, MEIS1, MEIS3, MERTK, MET, MIA3, MIB1, MIB2, MINK1, MMP12, MMP20, MOG, MOS, MPHOSPH8, MPP1, MPZL1, MPZL3, MSN, MST1R, MSTN, MSX1, MTOR, MTPN,
MUC1, MUSK, MXRA8, MYC, MYH11, MYLK2, MYLK3, MYO16, MYO1E, MYRF, NAALAD2, NCAN, NCK1, NCK2, NCOR1, NCOR2, NEBL, NECTIN1, NEDD4, NEDD4L, NEK10, NEK11, NEK6, NEURL1, NEXN,
NF2, NFASC, NFKB1, NFKB2, NFKBIA, NFKBIB, NFKBID, NFKBIL1, NFKBIZ, NKX2-1, NKX2-3, NKX2-8, NKX3-1, NLGN3, NODAL, NOG, NOS1, NOTCH1, NOTCH2, NOTCH3, NOTCH4, NPNT, NPR1, NPTN, NPTXR,
NPY5R, NR1H3, NR2F1, NR2F2, NR4A2, NRAS, NRBP2, NRCAM, NRG1, NRG2, NRG3, NRG4, NRXN2, NTN1, NTN4, NTRK1, NTRK2, NTRK3, NUAK2, NUDCD1, NUDT12, NUMB, NUMBL, OGA, OSBPL1A,
OSR2, OTOR, OVOL2, OXSR1, OXT, OXTR, P4HA2, PAFAH1B1, PAK1, PAK2, PAK3, PAK5, PARD6B, PARP1, PAX4, PCDHB13, PCDHB14, PCDHB4, PCDHB5, PCLO, PDCD1, PDE4D, PDE5A, PDGFB, PDGFD,
PDGFRA, PDGFRB, PDLIM1, PDLIM5, PDPK1, PDPK2P, PEA15, PEBP1, PEX5, PGR, PHKG2, PIAS3, PIAS4, PICK1, PIK3R1, PIK3R2, PIK3R3, PILRB, PIM1, PIM2, PINK1, PITX1, PKDCC, PKN1, PKN3,
PLA2G1B, PLA2G4A, PLCG2, PLD2, PLEKHA1, PLK2, PLS3, PLXNA3, PML, POMK, POTEE, POTEM, POU3F1, POU3F2, POU3F3, POU3F4, PPARG, PPARGC1A, PPARGC1B, PPBP, PPP1R12A, PPP1R12B, PPP1R12C, PPP1R13B, PPP1R16A,
PPP1R27, PPP2CA, PRKAA1, PRKACA, PRKACB, PRKACG, PRKAG2, PRKCA, PRKCB, PRKCD, PRKCE, PRKCI, PRKCQ, PRKCZ, PRKD1, PRKDC, PRKG1, PRKG2, PRKN, PRL, PRLR, PRSS3, PRSS3P2, PSMD10, PSPN,
PTGS2, PTK2, PTK2B, PTK6, PTPN11, PTPRK, PXDN, PXDNL, PXK, PXN, PYGO2, RAD50, RAF1, RARA, RARB, RASA1, RAX, RBPJ, REC8, RECK, RELA, RELN, REPS2, RET, RHOQ,
RIMS1, RIPK1, RIPK2, RNASEL, RND1, RNF10, RNF41, ROCK1, ROCK2, ROR1, ROR2, ROS1, RPA1, RPGRIP1L, RPH3A, RPS6KA3, RPS6KA4, RPS6KA5, RPS6KA6, RPS6KB1, RTKN, RTN4, RUNX3, RYK, SBK1,
SCN1B, SCN2B, SCN3B, SCRIB, SCYL3, SERBP1, SFN, SFTPD, SGK2, SGK3, SH2B2, SH3GL2, SH3GL3, SH3RF1, SHANK1, SHC1, SHC2, SHC3, SHH, SHROOM2, SIK2, SIRT1, SIX1, SIX2, SIX3,
SIX6, SKI, SLC1A3, SLC24A2, SLC6A1, SLC8A1, SLC9A1, SLF1, SLIT2, SLIT3, SMAD1, SMAD3, SMAD7, SNCA, SNCAIP, SNTA1, SNTB1, SNTB2, SNX27, SOCS1, SOCS2, SOCS3, SOCS7, SORBS1, SORBS3,
SOX10, SOX2, SOX8, SOX9, SPHK1, SPTAN1, SQSTM1, SRC, SRMS, SRPK2, STAM2, STAP1, STAR, STAT1, STAT3, STAT5A, STAT5B, STK11, STK25, STK35, STK36, STK39, STK4, STKLD1, STRADB,
STXBP1, STXBP4, SYK, SYNGR1, SYP, SYT1, SYT7, TAB2, TAC1, TACR1, TANC1, TANC2, TAOK2, TAOK3, TBX18, TBX3, TEC, TEK, TERF1, TERF2, TESK2, TEX14, TEX15, TFCP2L1, TGFA,
TGFB1, TGFB2, TGFB3, TGFBR1, TGFBR2, TGFBR3, TH, THBS1, THRA, THY1, TIE1, TLE1, TLR4, TNF, TNFSF11, TNK1, TNK2, TNKS, TNKS2, TNNI3K, TNS3, TP53, TP53BP2, TP63, TP73,
TRAF2, TRAF5, TRAF6, TRAV8-4, TREM2, TRGV3, TRIB1, TRIB2, TRIB3, TRIM28, TRO, TRPA1, TRPC1, TRPC5, TRPV5, TRPV6, TSC1, TSC2, TXK, TXNIP, TYK2, TYRO3, UACA, UBE3A, UHMK1,
ULK1, UNC13C, UNC5C, USH1G, USP46, USP8, UTP11, VAV1, VAV2, VAV3, VCAM1, VDR, VEGFA, VSTM4, VTN, VWA1, WASL, WHRN, WNK2, WNK3, WNT10A, WNT6, WNT7A, WWC1, WWOX,
WWP1, YAP1, YES1, YWHAB, YWHAE, YWHAG, YWHAH, YWHAQ, YWHAZ, ZAP70, ZDHHC13, ZDHHC15, ZDHHC17, ZFYVE9
